Curated gene-disease associations, DisGeNET
Organism: Homo sapiens

Personality Disorders: SLC6A4
Pervasive Development Disorder: MECP2, DRD4, MRTFB
Petrous Sinus Thrombophlebitis: F2, MTHFR
Petrous Sinus Thrombosis: F2, MTHFR
Petty Laxova Wiedemann syndrome: SLC25A24
Peutz-Jeghers Syndrome: STK11, DEFA5
Peyronie Disease: TGFB1
Pfaundler-Hurler Syndrome: IDUA
Pfeiffer Syndrome: FGFR2, FGFR1, TWIST1
Pfeiffer type acrocephalosyndactyly: FGFR1, FGFR2
Phacomatosis pigmentokeratotica: HRAS
Phagocyte Bactericidal Dysfunction: G6PD
Phakomatosis cesioflammea: GNA11, GNAQ
Phakomatosis cesiomarmorata: GNA11
Pharyngeal Neoplasms: ADH1B, ADH7
Phenylketonuria II: QDPR, PAH
Phenylketonuria, Maternal: PAH
Phenylketonurias: PAH, QDPR
Phlegmon: GJB2
Phobic anxiety disorder: CAT, PRL
Phosphatidylinositol 4,5-Bisphosphate 5-Phosphatase Deficiency: OCRL
Phosphoenolpyruvate carboxykinase 2 deficiency: PCK2
Phosphoenolpyruvate carboxykinase deficiency: PCK1, PCK2
Phosphoglycerate Dehydrogenase Deficiency: PHGDH
Phosphoglycerate Kinase 1 Deficiency: PGK1
Phosphohydroxylysinuria: PHYKPL
Phosphoribosylpyrophosphate Synthetase Superactivity: PRPS1
Phosphoserine Aminotransferase Deficiency: PSAT1
Photophobia: ATF6
Pick Disease of the Brain: MAPT, PSEN1
Piebaldism: KIT, SNAI2
Pierre Robin Syndrome: SOX9, EIF4A3
Pierre Robin syndrome with fetal chondrodysplasia: COL11A2
Pierson syndrome: LAMB2
Pigmentation: MC1R
Pigmented Dermatofibrosarcoma Protuberans (Bednar Tumor): PDGFB
Pigmented Nodular Adrenocortical Disease, Primary, 2: PDE11A
Pigmented Paravenous Chorioretinal Atrophy: CRB1
Pigmented hairy epidermal nevus: ACTB
Pili torti developmental delay neurological abnormalities: HEPHL1
